Phenotype: abolished cell population growth on galactose carbon source
Species: Schizosaccharomyces pombe
Database: PomBase single-locus phenotype annotations
Description: A vegetative cell population growth phenotype in which a cell population does not grow in a medium containing galactose as the carbon source.
Identifier: FYPO:0003730
Synonyms: abolished vegetative cell population growth on galactose carbon source; cell population growth on galactose carbon source abolished
Parent terms: is a decreased cell population growth on galactose carbon source; is a abolished vegetative cell population growth

Genes whose perturbation gives this phenotype (19):
- cbp3 (ubiquinol cytochrome-c reductase assembly protein Cbp3): cbp3delta (deletion, cell growth assay) PMID:22349564
- cbp6 (respiratory chain complex assembly protein Cbp6): cbp6delta (deletion, cell growth assay) PMID:22349564
- cbp7 (protein Cbp7): cbp7delta (deletion, cell growth assay) PMID:34634819
- cbp8 (protein Cbp8): cbp8delta (deletion, cell growth assay) PMID:34634819
- cox18 (protein Cox18): cox18delta (deletion, cell growth assay) PMID:16911509
- cox6 (cytochrome c oxidase subunit VI): cox6delta (deletion, cell growth assay) PMID:37164017
- gal1 (galactokinase Gal1): gal1delta (deletion, cell growth assay) PMID:42030144
- gal7 (galactose-1-phosphate uridylyltransferase Gal7): gal7delta (deletion, cell growth assay) PMID:42030144
- mrh5 (RNA helicase): mrh5delta (deletion, cell growth assay) PMID:34634819
- mss51 (splicing suppressor Mss51): mss51delta (deletion, cell growth assay) PMID:22349564
- mug178 (mitochondrial 37S ribosomal protein bS1m): mug178delta (deletion, cell growth assay) PMID:34634819
- oxa102 (translocase Oxa101): oxa102delta (deletion, cell growth assay) PMID:10712694; oxa102delta (deletion, cell growth assay) PMID:16911509
- ppr10 (protein Ppr10): ppr10::KanMX6 (disruption, Null, cell growth assay) PMID:27886462
- ppr3 (PPR repeat-containing protein Ppr3): ppr3delta (deletion, cell growth assay) PMID:27886462
- ppr4 (translation regulator Ppr4): ppr4delta (deletion, cell growth assay) PMID:27886462
- ppr6 (PPR-repeat protein ppr6): ppr6delta (deletion, cell growth assay) PMID:27886462; ppr6delta (deletion, cell growth assay) PMID:22349564
- rpm1 (3' ssRNA-specific 3'-to-5' exonuclease): rpm1delta (deletion, cell growth assay) PMID:25375137
- sfh1 (RSC complex subunit Sfh1): sfh1-7 (amino_acid_mutation, Not assayed or wild type, cell growth assay) PMID:30155942; sfh1-13 (amino_acid_mutation, Not assayed or wild type, cell growth assay) PMID:30155942; sfh1-12 (amino_acid_mutation, Not assayed or wild type, cell growth assay) PMID:30155942
- tsf1 (translation elongation factor EF-Ts Tsf1): tsf1-asd5 (nucleotide_insertion, Not assayed or wild type, cell growth assay) PMID:15695360
